microRNA: mmu-miR-23b-5p
Species: Mus musculus
Database: DIANA-TarBase v9

Targets supported by HITS-CLIP (1):
Pcyox1l
